Gene set: RESTING PANT CELL CD4 CD8 GNF
Species: Homo sapiens
Database: SignatureDB (Staudt laboratory)

Genes (78):
- AKTIP
- ANKRD36B
- PGGHG
- ATM
- ATXN7
- BCL11B
- C1orf56
- RSRP1
- RUNX1-IT1
- TRABD2A
- CAPS
- CBR4
- CD28
- CD3D
- CD3E
- CD40LG
- CD44
- CD6
- CDC14A
- CDR2
- DGKA
- DOCK10
- ENO2
- EPHX2
- PCED1B
- FBLN5
- FLT3LG
- GIMAP5
- GOLGA8A
- GOLGA8B
- GPR171
- GPRASP1
- GSDMB
- H3C4
- ICOS
- IKZF1
- IL7R
- ITGA6
- LDLRAP1
- LEF1
- LOC100272216
- LOC100507577
- LRRN3
- LTBP3
- MOV10
- MTRF1
- N4BP2L2
- NELL2
- NFATC3
- NKTR
- NLRP1
- NOSIP
- OXNAD1
- PASK
- PBXIP1
- PDE7A
- PDK1
- PLCG1
- PSPC1
- RARG
- RNF157
- RRN3P1
- SCML1
- SFI1
- SIRPG
- SPTAN1
- ST3GAL1
- STAG3L1
- TCF7
- THEMIS
- TMEM63A
- TNFRSF25
- TOMM34
- TRAF1
- TRAJ17
- TRAT1
- UBASH3A
- USP9Y
